Organism: Mus musculus
Source: RegNetwork

Targets (295):
Ssxb13, Scn3a, Hsd11b1, Kpnb1, Adipor2, Msantd3, Apobec4, Itm2a, Ssxb10, Dguok, Tial1, Dcp1a, Nrep, Sesn1, E2f4, Dusp23, Rab3c, Ctnnd2, H1f4, Zfp532, Dusp6, St6galnac3, Tmem215, Zeb1, Adgrl2,
Htr2a, Cdk13, Tpm2, Rtp4, Hycc2, Itgb6, Supt4a, Lrp2bp, Jag2, Bzw2, Rfx7, Marchf6, Mbnl2, Acvr2a, Plch1, Ywhae, Prb1b, Radil, Galnt7, A730049H05Rik, Ptgir, Nr2c2, Acrv1, Pdha1, Actr3,
Stxbp5l, Ybx1, Rcor2, Plppr5, Nfia, Mllt3, Pnpla6, Odz3, Ebf3, Krt27, Igf1r, Oaz2, Pla2g5, Dab1, Cops7b, Mtmr10, Zfp28, Scml4, Siah2, Grik2, Zmat2, Snapc1, Mbd3l1, Ica1, Mecp2,
Itgav, Gpm6a, Pde6d, Aldh18a1, Sptan1, Ano8, Lrrc39, Lgi1, Sumo2, Trhde, Rai14, Rbm42, Nova1, Fam135a, Ppp4r3a, Adgrl1, Nfib, Ssxb2, Tomm7, Klhl14, Tsc22d2, Axin1, Braf, Clip1, Agmo,
Eif3a, Chordc1, Slc1a2, Cited2, Ccdc138, Elovl6, Dcst1, Spon1, Eed, Pcdh19, Dcc, Tle1, Cenpb, Atp2b1, Rnf114, Wdr72, Fos, Defb50, Slc25a46, Map4, Map2, Twf1, Smad6, Ccdc93, Larp4,
Baz1a, Atat1, Scgb3a2, Lratd1, Ubr5, C80913, Ddx25, Fstl4, Clvs2, Pigf, Ptp4a2, Piga, Chd9, Chm, Pum1, Cndp1, Zfp654, Ing3, Ly6f, Taco1, Cab39, Tm9sf2, Kansl1, Ralbp1, H3f3a,
Dnah9, Ccdc88a, Tatdn1, Plekha6, Rnpepl1, Rftn1, Slitrk5, Eif3j1, Med25, St8sia4, Lrrc56, Birc6, Selenot, Plppr4, Dcbld1, S100a10, Sf1, Rfx4, Jazf1, Mms19, Mlf1, Bnip3l, Ip6k2, Rpgrip1l, Fam78b,
Zfpm2, Atxn1, Pcmt1, Glcci1, Scfd2, Osgin2, Snx12, Fubp1, Sp4, Dach1, Usp34, Syne1, Schip1, Clhc1, Zcchc14, Tagln, Eya1, Uba7, Samd9l, Klhl31, Itga8, Fbxo3, Aifm3, Hsf5, Ptchd1,
Mbd3l2, Elavl1, Epha7, Lmnb1, Prr16, Uts2b, Colec10, Nr6a1, Cd1d1, Lingo2, Rab3ip, Dazap1, Foxa1, Lrrc8c, Nr1h4, Tpr, Nono, Hnrnpa2b1, Epdr1, Ell2, Ube2n, Gpr119, Rgs17, Ncam1, Pdzrn3,
Med13, Spry2, Chst7, Hey2, Eif2s1, Reps2, Tnfrsf21, Cfap276, Zbtb37, Cln3, Ctdspl2, Crot, Bcl2a1b, Txlnb, Nucb2, Zfp644, Bcl2a1d, Pdik1l, Slc8a1, Adgrg6, Scn1a, Atp10a, Fam168a, Zbtb14, Pkia,
Ctnnb1, Egln1, Tmem38a, Rin2, Rbm3os, Il12b, Appl2, Cul3, Pds5b, Gins2, Abca5, Rtkn2, Efl1, Prdm1, Larp4b, Zdhhc20, Nufip2, Sipa1l1, Hao2, Elac1, Elavl4, Cntd1, Rbm27, Ubtf, Zfp3,
Rbmxl2, Sptssa, Egr2, Rnf34, Mepe, Mis18bp1, Rsf1, Eef2k, Phyhipl, Arid1a, Dock7, Lhfpl1, Shisa6, Sqle, Ppm1a, Defb2, Eps8, Antxr2, Rap2a, Pex2

Regulator: mmu-miR-653-5p
